Gene list: protein localization to plasma membrane (GO:0072659)
Species: Danio rerio
Database: FishEnrichr library GO Biological Process 2018
Set type: genes annotated to a Gene Ontology biological process

Genes (41):
ank1b ankrd9 arfrp1 atp6ap1b blzf1 efr3bb fcho2 golga7 golph3 golph3l hycc1 inpp5ka inpp5kb nsfa nsfb pigw pkp2 rab10 rab13 rab15 rab31 rab3aa rab3ab rab3b rab3c
rab3da rab3db rab8a rab8b ramp1 ramp2 rilpl1 rilpl2 rnf121 si:ch73-193i22 si:dkey-102f14 si:dkey-27b3 sys1 ttc7a ttc7b zgc:112001
